Organism: Homo sapiens
Source: Harmonizome dataset GO Biological Process Annotations
Set type: biological process
Association: gene-biological process associations from curated gene annotations
Measurement: association by literature curation

Genes (176):
IL1A, ERCC6, CCN2, NOD1, PRKN, SH3RF1, IGBP1, WNT5A, IL26, CARD9, MAP3K1, MAP2K1, BMP2, COPS5, MAP3K10, GRIK2, ZEB2, DUSP10, MAP3K3, AIDA, MDFI, SDCBP, VANGL2, SERPINB3, XDH,
FZD4, MAPK8IP1, SASH1, PER1, NRK, DIXDC1, DVL3, WNT7B, NBR1, FZD5, FZD10, HACD3, MAPK8IP2, DAB2IP, MAP4K1, DVL2, TNFRSF11A, TAOK1, MAP3K4, MAPK3, BIRC7, HIPK2, TIRAP, TLR3, ULK4,
TNIK, RIPK2, PAFAH1B1, MAP4K4, MAP2K2, F2RL1, PDCD10, MAP3K6, MUL1, TRAF6, SEMA4C, NOD2, ITCH, MECOM, MINK1, PINK1, AXIN1, LTBR, TRAF4, VEGFA, DBNL, ARL6IP5, STK3, SPAG9, FGF19,
GADD45G, MDFIC, LYN, HRAS, WNT7A, FZD7, CAV3, TLR4, TP73, MARVELD3, SFRP5, RIPK1, GSTP1, TNFSF11, HDAC3, HMGCR, PAK1, TNF, EPHB1, MAP2K7, MAPK9, PPEF2, IL1RN, MAGI3, IGF1R,
DUSP22, PYCARD, AKT1, SFRP2, DUSP19, ZNF675, EDA2R, ANKRD6, TPD52L1, DUSP3, MAPK8IP3, STK25, CDC42, GPS2, AMBP, NCOR1, MAP3K11, PKN1, DNAJA1, PRDX1, GAB1, RAP2A, SFRP1, WNT16, FLT4,
CCR7, CCL21, ZNF622, DAB2, TLR9, GADD45A, MAP3K20, EIF2AK2, IL1B, GREM1, PLCB1, EDN1, TGFB2, CD27, TAOK2, MID1, PTK2B, TLR6, MAP3K7, SERPINF2, MEN1, ZMYND11, FCER1A, FKTN, HIPK3,
EPHA4, MYC, MAP4K2, SYK, FZD8, MAP3K21, DAXX, NOX1, FOXM1, GADD45B, DACT1, FOXO1, MAP3K5, PBK, DUSP15, MAPK1, PDCD4, UNC5CL, MAP3K9, MAP4K5, TRAF2, CCL19, MAP2K4, MAP3K2, TAOK3,
TNXB

Set: regulation of stress-activated protein kinase signaling cascade
Any process that modulates the frequency, rate or extent of signaling via a stress-activated protein kinase signaling cascade. (Gene Ontology, GO_0070302)
Link: http://amigo.geneontology.org/amigo/term/GO:0070302
